microRNA set: Bronchopneumonia
Species: Homo sapiens
Database: miEAA, HMDD precursor

microRNAs (1):
- hsa-mir-27a
